Organism: Rattus norvegicus
Source: Gene Ontology annotations
Aspect: cellular component
Evidence codes: IEA electronic annotation; ISO sequence orthology

Genes annotated directly (2):
- Mif4gd (MIF4G domain containing): part of, IEA; ISO
- Slbp: part of, IEA; ISO

GO term: histone mRNA stem-loop binding complex
A protein-containing complex composed of a stem-loop binding protein (in most species SLBP) and its interacting partner (SLIP1 or MIF4GD in most species) that binds to the histone mRNA (hmRNA) 3-prime-stem-loop structure. Facilitates hmRNA translation initiation and may also be involved in its processing and nuclear export.
Identifier: GO:0062073
Parent terms: is a protein-containing complex; part of cytoplasm
